Disease: Prostatic Cancer, Castration-Resistant
Species: Homo sapiens
Database: DisGeNET, all sources
UMLS: C3658266
Class: Neoplastic Process

Score 0.3 or more (9):
AR, CD46, ZNF217, AKR1C3, TRIM24, KDM1A, ASF1B, CENPK, ZNF367

Score below 0.1, mostly text-mined (3):
BCL2, AKR1C2, SLCO1B3
